odontogenesis of dentin-containing tooth
Bos taurus, Gene Ontology annotations

The process whose specific outcome is the progression of a dentin-containing tooth over time, from its formation to the mature structure. A dentin-containing tooth is a hard, bony organ borne on the jaw or other bone of a vertebrate, and is composed mainly of dentin, a dense calcified substance, covered by a layer of enamel.

Identifier: GO:0042475
Synonyms: odontogenesis of dentine-containing teeth; odontogenesis of dentine-containing tooth
Parent terms: is a odontogenesis
Child terms with annotated genes: amelogenesis (12); dentinogenesis (1)
Aspect: biological process
Evidence codes: IBA biological aspect of ancestor; IEA electronic annotation; ISS sequence or structural similarity

Genes annotated directly (3):
- AMTN (amelotin): involved in, IEA; IBA
- EDA (ectodysplasin A): involved in, ISS; IBA; IEA
- ODAM (odontogenic, ameloblast associated): involved in, IBA; IEA

Genes annotated directly: involved in, IEA (4):
HDAC1, FOXC1, AMBN, WNT6

Further genes annotated to more specific terms (13):
AMELX, AMELY, DSPP, ENAM, FAM20A, FAM20C, ITGB6, KLK4, KLK5, MMP20, RELT, SLC24A4, STIM1
